GO term: heterotypic cell-cell adhesion
Species: Macaca mulatta
Database: Gene Ontology annotations
Description: The attachment of a cell to a cell of a different type via adhesion molecules.
Identifier: GO:0034113
Parent terms: is a cell-cell adhesion
Child terms with annotated genes: bundle of His cell-Purkinje myocyte adhesion involved in cell communication (6)
Aspect: biological process
Evidence codes: IBA biological aspect of ancestor; IEA electronic annotation

Genes annotated directly (5):
- CD2 (CD2 molecule): involved in, IBA; IEA
- CD200 (CD200 molecule): involved in, IEA; IBA
- CD48 (CD48 molecule): involved in, IBA
- CD58 (CD58 molecule): involved in, IBA; IEA
- MADCAM1 (mucosal vascular addressin cell adhesion molecule 1): involved in, IBA; IEA

Genes annotated directly: involved in, IEA (16):
ITGAD, ITGA2B, ITGB3, IZUMO1, ITGA7, ICAM4, VCAM1, ITGA5, THY1, ITGB1, ITGB7, ITGB2, PARVA, ITGAV, ITGA4, JAM3

Further genes annotated to more specific terms (6):
CTNNA3, DSC2, DSG2, DSP, JUP, PKP2
